Organism: Escherichia coli K-12
Source: Gene Ontology annotations
Aspect: biological process
Evidence codes: IMP mutant phenotype

Genes annotated directly (1):
- PII-2: acts upstream of or within, IMP PMID:12366843

GO term: positive regulation of nitrogen utilization
Any process that activates or increases the frequency, rate or extent of nitrogen utilization.
Identifier: GO:0045848
Synonyms: up regulation of nitrogen utilization; up-regulation of nitrogen utilization; upregulation of nitrogen utilization
Parent terms: is a regulation of nitrogen utilization; is a positive regulation of response to nutrient levels
Regulates: positively regulates nitrogen utilization
